Factor: CRTC2 (CREB regulated transcription coactivator 2)
Organism: Homo sapiens
Source: GTRD 20.06 (part 2 of 6)
Method: at least one ChIP-seq meta-cluster of the factor in the promoter, -1000 to +100 bp from the transcription start site

Bound genes, continued:
CEP57L1, CEP63, CEP68, CEP70, CEP72, CEP76, CEP78, CEP83, CEP83-DT, CEP85, CEP85L, CEP89, CEP95, CEP97, CEPT1, CERCAM, CERK, CEROX1, CERS1, CERS2, CERS3, CERS4, CERS5, CERS6, CERT1,
CES2, CETN2, CETN3, CETN3-AS1, CETP, CFAP119, CFAP157, CFAP161, CFAP184, CFAP20, CFAP206, CFAP20DC, CFAP210, CFAP221, CFAP251, CFAP263, CFAP276, CFAP298, CFAP298-TCP10L, CFAP300, CFAP36, CFAP410, CFAP418, CFAP418-AS1, CFAP43,
CFAP44, CFAP45, CFAP46, CFAP52, CFAP53, CFAP54, CFAP57, CFAP58, CFAP58-DT, CFAP61, CFAP65, CFAP68, CFAP69, CFAP70, CFAP73, CFAP77, CFAP92, CFAP96, CFAP97, CFAP97D2, CFAP99, CFB, CFD, CFDP1, CFL1,
CFL1P1, CFL2, CFLAR, CFLAR-AS1, CGAS, CGB1, CGB7, CGGBP1, CGN, CGNL1, CGREF1, CGRRF1, CH25H, CHAC1, CHAC2, CHAF1A, CHAF1B, CHAMP1, CHCHD1, CHCHD10, CHCHD2, CHCHD3, CHCHD4, CHCHD5, CHCHD6,
CHCHD7, CHCT1, CHD1, CHD1L, CHD2, CHD3, CHD4, CHD6, CHD7, CHD8, CHD9, CHD9NB, CHDH, CHEK1, CHEK2, CHEK2P2, CHERP, CHFR, CHGB, CHIC1, CHIC2, CHID1, CHILL1, CHKA, CHKB,
CHKB-CPT1B, CHKB-DT, CHLSN, CHML, CHMP1A, CHMP1B, CHMP1B2P, CHMP2A, CHMP2B, CHMP3, CHMP4A, CHMP4B, CHMP4C, CHMP5, CHMP6, CHMP7, CHN1, CHN2, CHORDC1, CHP1, CHPF, CHPF2, CHPT1, CHRAC1, CHRDL1,
CHRDL2, CHRM3, CHRNA2, CHRNA5, CHRNA6, CHRNA7, CHRNB2, CHRNB4, CHRNG, CHROMR, CHST10, CHST11, CHST12, CHST13, CHST14, CHST15, CHST3, CHST6, CHST7, CHST8, CHSY1, CHSY3, CHTF18, CHTF8, CHTOP,
CHUK, CHURC1, CHURC1-FNTB, CIAO1, CIAO2A, CIAO2B, CIAO3, CIAPIN1, CIART, CIB1, CIB2, CIBAR1, CIBAR1-DT, CIC, CICP12, CIDEC, CIDECP1, CILK1, CIMAP1B, CIMAP3, CIMIP1, CIMIP2B, CIMIP5, CIMIP6, CINP,
CIP2A, CIPC, CIRBP, CIRSR, CISD1, CISD2, CISD3, CISH, CIT, CITED2, CITED4, CIZ1, CKAP2, CKAP2-DT, CKAP2L, CKAP4, CKAP5, CKB, CKLF, CKLF-CMTM1, CKMT2, CKMT2-AS1, CKS1B, CKS2, CLASP1,
CLASP2, CLASRP, CLBA1, CLCC1, CLCF1, CLCN2, CLCN3, CLCN4, CLCN5, CLCN6, CLCN7, CLDN1, CLDN10, CLDN11, CLDN12, CLDN14-AS1, CLDN16, CLDN23, CLDN4, CLDN5, CLDN6, CLDN7, CLDND1, CLDND1-AS1, CLDND2,
CLEC16A, CLEC1A, CLEC20A, CLEC4OP, CLGN, CLHC1, CLIC1, CLIC4, CLINT1, CLIP1, CLIP2, CLIP3, CLK1, CLK2, CLK3, CLK4, CLMB, CLMN, CLN3, CLN5, CLN6, CLN8, CLN8-AS1, CLNS1A, CLOCK,
CLP1, CLPB, CLPP, CLPSL2, CLPTM1, CLPTM1L, CLPX, CLSPN, CLSTN1, CLTA, CLTB, CLTC, CLTCL1, CLU, CLUH, CLUHP3, CLUL1, CLVS2, CLXN, CLYBL, CMAS, CMBL, CMC1, CMC2, CMC4,
CMIP, CMPK1, CMPK1P2, CMTM1, CMTM3, CMTM4, CMTM6, CMTM7, CMTM8, CMTR1, CMTR2, CMYA5, CNBD2, CNBP, CNDP2, CNEP1R1, CNGA1, CNGA4, CNIH1, CNIH2, CNIH3, CNIH3-AS2, CNIH4, CNKSR1, CNKSR2,
CNKSR3, CNN2, CNN3, CNNM2, CNNM3, CNNM4, CNOT1, CNOT10, CNOT11, CNOT12, CNOT2, CNOT3, CNOT4, CNOT6, CNOT6L, CNOT7, CNOT8, CNOT9, CNP, CNPPD1, CNPY1, CNPY2, CNPY3, CNPY4, CNR1,
CNST, CNTD1, CNTLN, CNTN2, CNTNAP1, CNTNAP2, CNTNAP3B, CNTRL, CNTROB, COA1, COA3, COA4, COA5, COA6, COA6-AS1, COA7, COA8, COASY, COBL, COBLL1, COCH, COG1, COG2, COG3, COG4,
COG5, COG6, COG7, COG8, COIL, COL11A2, COL12A1, COL13A1, COL18A1, COL1A1, COL1A2, COL21A1, COL27A1, COL4A1, COL4A2, COL4A3, COL4A4, COL4A6, COL5A1, COL5A3, COL6A1, COL6A2, COL6A3, COL6A4P1, COL7A1,
COL8A1, COLCA1, COLEC11, COLGALT1, COMMD1, COMMD10, COMMD2, COMMD3, COMMD3-BMI1, COMMD4, COMMD5, COMMD6, COMMD7, COMMD8, COMMD9, COMT, COMTD1, COP1, COPA, COPB1, COPB2, COPB2-DT, COPE, COPG1, COPG2,
COPRS, COPS2, COPS3, COPS4, COPS5, COPS6, COPS7A, COPS7B, COPS8, COPS8-DT, COPS9, COPZ1, COPZ2, COQ10A, COQ10B, COQ2, COQ4, COQ5, COQ6, COQ7, COQ7-DT, COQ8A, COQ8B, COQ9, CORO1A,
CORO1B, CORO1C, CORO2A, CORO2B, CORO6, CORO7, CORO7-PAM16, COSMOC, COTL1, COX10, COX10-DT, COX11, COX14, COX15, COX16, COX17, COX18, COX19, COX20, COX4I1, COX5A, COX5B, COX6A1, COX6B1, COX6B1P6,
COX6C, COX7A1, COX7A2, COX7A2L, COX7C, COX8A, COX8C, COX8CP1, COXFA4, COXFA4L3, CPAP, CPB2-AS1, CPD, CPE, CPEB1, CPEB1-AS1, CPEB2, CPEB2-DT, CPEB3, CPEB4, CPED1, CPLANE1, CPLANE2, CPLX1, CPLX2,
CPM, CPNE1, CPNE2, CPNE3, CPNE7, CPNE8, CPNE9, CPOX, CPPED1, CPQ, CPS1, CPSF1, CPSF2, CPSF3, CPSF4, CPSF4L, CPSF6, CPSF7, CPT1A, CPT1C, CPT2, CPTP, CPVL, CR1L, CRABP1,
CRACD, CRACR2A, CRACR2B, CRADD, CRAMP1, CRAT, CRB3, CRBN, CRCP, CREB1, CREB3, CREB3L2, CREB3L4, CREB5, CREBBP, CREBL2, CREBRF, CREBZF, CREG1, CRELD1, CRELD2, CREM, CRIM1, CRIM1-DT, CRIP1,
CRIP2, CRIP3, CRIPT, CRISPLD1, CRISPLD2, CRK, CRKL, CRLF1, CRLF3, CRLS1, CRNKL1, CROCCP2, CROCCP3, CROT, CRPPA, CRTAP, CRTC1, CRTC2, CRTC3, CRTC3-AS1, CRY1, CRY2, CRYAB, CRYBB2P1, CRYBG2,
CRYBG3, CRYL1, CRYM, CRYZ, CRYZL1, CRYZL2P, CRYZL2P-SEC16B, CS, CSAD, CSDE1, CSE1L, CSE1L-DT, CSF1, CSGALNACT1, CSGALNACT1-AS1, CSGALNACT2, CSGALNACT2-DT, CSK, CSKMT, CSNK1A1, CSNK1A1P1, CSNK1D, CSNK1E, CSNK1G1, CSNK1G2,
CSNK1G3, CSNK2A1, CSNK2A2, CSNK2B, CSPG4, CSPP1, CSRNP1, CSRNP2, CSRP1, CSRP1-AS1, CSRP2, CST11, CST13P, CST2, CST3, CSTB, CSTF1, CSTF2, CSTF2T, CSTF3, CSTF3-DT, CSTPP1, CT62, CT66, CT70,
CT75, CTAGE10P, CTAGE14P, CTAGE7P, CTBP1, CTBP1-DT, CTBP2, CTBS, CTC1, CTCF, CTDNEP1, CTDP1, CTDP1-DT, CTDSP1, CTDSP2, CTDSPL2, CTH, CTHRC1, CTIF, CTNNA1, CTNNA1-AS1, CTNNA2, CTNNAL1, CTNNB1, CTNNBIP1,
CTNNBL1, CTNND1, CTNND2, CTNS, CTPS1, CTPS2, CTR9, CTSA, CTSB, CTSC, CTSD, CTSF, CTSH, CTSL, CTSV, CTSW, CTSZ, CTTN, CTTNBP2, CTTNBP2NL, CTU2, CTXN1, CTXND1, CUEDC1, CUEDC2,
CUL1, CUL2, CUL3, CUL4A, CUL4B, CUL5, CUL7, CUL9, CUTA, CUTC, CUX1, CWC15, CWC22, CWC25, CWC27, CWF19L1, CWF19L2, CWH43, CXADR, CXCL1, CXCL12, CXCL16, CXCL2, CXCL3, CXCL5,
CXCL6, CXCR4, CXorf38, CXorf58, CXXC1, CXXC4, CXXC5, CYB561, CYB561A3, CYB561D1, CYB561D2, CYB5A, CYB5B, CYB5D1, CYB5D2, CYB5R1, CYB5R2, CYB5R3, CYB5R4, CYB5R5, CYBA, CYBC1, CYBRD1, CYC1, CYCS,
CYFIP1, CYFIP2, CYLD, CYP11B1, CYP1B1, CYP1B1-AS1, CYP20A1, CYP24A1, CYP26A1, CYP26B1, CYP27A1, CYP27B1, CYP27C1, CYP2E1, CYP2J2, CYP2R1, CYP2S1, CYP2T1P, CYP2U1, CYP3A5, CYP46A1, CYP4F11, CYP4F12, CYP4F22, CYP4F3,
CYP4V2, CYP51A1, CYP51A1-AS1, CYP7B1, CYREN, CYRIA, CYRIB, CYSRT1, CYSTM1, CYTH1, CYTH2, CYTH3, CZIB, CZIB-DT, D2HGDH, DAAM1, DAB1, DAB2, DAB2IP, DACH2, DACT2, DACT3, DACT3-AS1, DAD1, DAG1,
DAGLA, DAGLB, DALRD3, DANCR, DAND5, DANT2, DAO, DAP, DAP-DT, DAP3, DAPK1, DAPK3, DARS1, DARS1-AS1, DARS2, DAW1, DAXX, DAZAP1, DAZAP2, DAZL, DBF4, DBF4B, DBI, DBIL5P, DBN1,
DBNDD1, DBNL, DBP, DBR1, DBT, DCAF1, DCAF11, DCAF12, DCAF13, DCAF15, DCAF16, DCAF17, DCAF4, DCAF5, DCAF6, DCAF7, DCAF8, DCAKD, DCBLD1, DCBLD2, DCDC1, DCDC2, DCHS2, DCK, DCLK2,
DCLK3, DCLRE1A, DCLRE1B, DCLRE1C, DCP1A, DCP1B, DCP2, DCPH1, DCTD, DCTN1, DCTN2, DCTN3, DCTN4, DCTN5, DCTN6, DCTN6-DT, DCTPP1, DCUN1D1, DCUN1D2, DCUN1D3, DCUN1D4, DCUN1D5, DCXR, DCXR-DT, DDA1,
DDAH1, DDAH2, DDB1, DDB2, DDHD1, DDHD1-DT, DDHD2, DDI2, DDIAS, DDIT3, DDIT4, DDIT4-AS1, DDIT4L, DDN, DDN-AS1, DDOST, DDR1, DDRGK1, DDX1, DDX10, DDX11, DDX11-AS1, DDX11L10, DDX11L17, DDX11L5,
DDX17, DDX18, DDX19A, DDX19A-DT, DDX19B, DDX21, DDX23, DDX24, DDX25, DDX27, DDX31, DDX39A, DDX39B, DDX39B-AS1, DDX3X, DDX3Y, DDX4, DDX41, DDX42, DDX46, DDX47, DDX49, DDX5, DDX50, DDX51,
DDX52, DDX54, DDX55, DDX56, DDX59, DDX59-AS1, DDX6, DDX60L, DEAF1, DECR1, DECR2, DEDD, DEDD2, DEF6, DEF8, DEGS1, DEGS2, DEK, DELE1, DEMA1, DENND10, DENND11, DENND1A, DENND1B, DENND1C,
DENND2B, DENND2D, DENND3, DENND3-AS1, DENND4A, DENND4B, DENND4C, DENND5A, DENND5B, DENND5B-AS1, DENND6A, DENND6A-DT, DENND6B, DENR, DEPDC1, DEPDC1-AS1, DEPDC1B, DEPDC4, DEPDC5, DEPDC7, DEPP1, DERA, DERL1, DERL2, DESI1,
DESI2, DET1, DEUP1, DEXI, DFFA, DFFB, DGAT1, DGAT2, DGAT2-DT, DGCR2, DGCR5-1, DGCR6L, DGCR8, DGKA, DGKD, DGKE, DGKH, DGKQ, DGKZ, DGLUCY, DGUOK, DGUOK-AS1, DHCR24, DHCR7, DHCR7-DT,
DHDDS, DHDH, DHFR, DHFR2, DHH-AS1, DHODH, DHPS, DHRS1, DHRS11, DHRS12, DHRS13, DHRS2, DHRS3, DHRS4, DHRS4-AS1, DHRS4L1, DHRS4L2, DHRS7, DHRS7B, DHTKD1, DHX15, DHX16, DHX29, DHX30, DHX32,
DHX33, DHX34, DHX35, DHX36, DHX37, DHX38, DHX40, DHX57, DHX58, DHX8, DHX9, DIABLO, DIAPH1, DIAPH2, DIAPH3, DICER1, DICER1-AS1, DIDO1, DIMT1, DIO2, DIO2-AS1, DIP2A, DIP2B, DIP2C, DIP2C-AS1,
DIPK1A, DIPK1B, DIPK2A, DIRAS1, DIRAS2, DIRC3, DIS3, DIS3L, DIS3L-AS1, DIS3L2, DISC1, DISP2, DISP3, DIXDC1, DKC1, DKFZP434A062, DKK1, DKK3, DKKL1, DLAT, DLC1, DLD, DLEC1, DLEC1P1, DLEU2,
DLG1, DLG1-AS1, DLG2, DLG3, DLG4, DLG5, DLGAP1-AS6, DLGAP4, DLGAP4-AS1, DLGAP5, DLK1, DLL1, DLL3, DLL4, DLST, DLX1, DLX2, DLX2-DT, DLX3, DLX4, DLX5, DLX6, DMAC2, DMAC2L, DMAP1,
DMC1, DMGDH, DMKN, DMPK, DMRT1, DMRT2, DMRT3, DMRTA1, DMRTC2, DMTF1, DMTF1-AS1, DMTN, DMWD, DMXL1, DMXL2, DNA2, DNAAF1, DNAAF10, DNAAF11, DNAAF19, DNAAF3, DNAAF4, DNAAF4-CCPG1, DNAAF5, DNAAF6,
DNAAF8, DNAAF9, DNAH1, DNAH11, DNAH14, DNAH17, DNAH2, DNAH6, DNAH7, DNAH9, DNAI1, DNAI4, DNAI7, DNAJA1, DNAJA2, DNAJA2-DT, DNAJA3, DNAJA4, DNAJB1, DNAJB11, DNAJB12, DNAJB14, DNAJB2, DNAJB3, DNAJB4,
DNAJB5, DNAJB5-DT, DNAJB6, DNAJB9, DNAJC1, DNAJC10, DNAJC11, DNAJC13, DNAJC14, DNAJC16, DNAJC17, DNAJC19, DNAJC2, DNAJC21, DNAJC24, DNAJC25, DNAJC25-GNG10, DNAJC27, DNAJC27-AS1, DNAJC28, DNAJC3, DNAJC3-DT, DNAJC30, DNAJC4, DNAJC5,
DNAJC5G, DNAJC6, DNAJC7, DNAJC8, DNAJC9, DNAJC9-AS1, DNAL1, DNAL4, DNASE1, DNASE1L1, DNASE1L2, DNASE2, DNER, DNHD1, DNLZ, DNM1, DNM1L, DNM1P46, DNM2, DNM3, DNMBP, DNMT1, DNMT3A, DNMT3B, DNPEP,
DNPEP-AS1, DNPH1, DNTTIP1, DNTTIP2, DOC2A, DOCK1, DOCK10, DOCK11, DOCK3, DOCK4, DOCK5, DOCK6, DOCK7, DOCK7-DT, DOCK8, DOCK9, DOHH, DOK1, DOK4, DOK5, DOK7, DOLK, DOLPP1, DONSON, DOP1B,
DORIP1, DOT1L, DPAGT1, DPCD, DPEP1, DPF1, DPF2, DPH2, DPH3, DPH5, DPH5-DT, DPH6, DPH6-DT, DPH7, DPM1, DPM2, DPM3, DPP10, DPP10-AS1, DPP3, DPP4, DPP7, DPP8, DPP9, DPY19L1,
DPY19L2, DPY19L2P1, DPY19L2P2, DPY19L2P3, DPY19L2P4, DPY19L3, DPY19L3-DT, DPY19L4, DPY30, DPYD, DPYSL2, DPYSL3, DPYSL5, DR1, DRAM1, DRAM2, DRAP1, DRC1, DRC10, DRC3, DRC4, DRC5, DRC8, DRC9, DRG1,
DRG2, DROSHA, DSC2, DSC3, DSCAML1, DSCC1, DSCR9, DSE, DSEL-AS1, DSG2, DSN1, DSP, DSP-AS1, DST, DSTN, DSTYK, DTD1, DTD2, DTL, DTNA, DTNB, DTNBP1, DTWD1, DTWD2, DTX1,
DTX2, DTX3, DTX3L, DTX4, DTYMK, DUBR, DUS1L, DUS2, DUS3L, DUS4L, DUSP1, DUSP10, DUSP11, DUSP12, DUSP14, DUSP15, DUSP16, DUSP18, DUSP19, DUSP2, DUSP22, DUSP23, DUSP28, DUSP3, DUSP4,
DUSP5, DUSP6, DUSP7, DUSP8, DUSP9, DUT, DUT-AS1, DUX4L17, DVL1, DVL2, DVL3, DXO, DYDC1, DYDC2, DYM, DYNC1H1, DYNC1I1, DYNC1I2, DYNC1LI1, DYNC1LI2, DYNC1LI2-DT, DYNC2H1, DYNC2I1, DYNC2I2, DYNC2LI1,
DYNLL1, DYNLL2, DYNLL2-DT, DYNLRB1, DYNLRB2, DYNLT1, DYNLT2, DYNLT2B, DYNLT3, DYNLT5, DYRK1A, DYRK1B, DYRK2, DYRK3, DYRK3-AS1, DYRK4, DYSF, DZANK1, DZIP1, DZIP1L, DZIP3, E2F1, E2F2, E2F3, E2F4,
E2F5, E2F6, E2F7, E2F8, E4F1, EAF1, EAF2, EAPP, EARS2, EBAG9, EBF1, EBF3, EBF4, EBI3, EBLN3P, EBNA1BP2, EBP, EBPL, ECD, ECE1, ECE2, ECEL1P2, ECH1, ECHDC1, ECHDC2,
ECHDC3, ECHS1, ECI1, ECI1-AS1, ECI2, ECI2-DT, ECPAS, ECSIT, ECT2, EDA, EDA2R, EDARADD, EDC3, EDC4, EDEM1, EDEM2, EDEM3, EDF1, EDN1, EDN2, EDRF1, EDRF1-DT, EEA1, EED, EEF1A1,
EEF1A1P23, EEF1A2, EEF1AKMT1, EEF1AKMT2, EEF1AKMT3, EEF1B2, EEF1D, EEF1E1, EEF1G, EEF2, EEF2K, EEF2KMT, EEFSEC, EEIG1, EEIG2, EEPD1, EFCAB10, EFCAB11, EFCAB12, EFCAB13, EFCAB14, EFCAB5, EFCAB6, EFCAB6-DT, EFCAB7,
EFEMP1, EFEMP2, EFHB, EFHC1, EFHC2, EFHD1, EFHD2, EFL1, EFNA1, EFNA2, EFNA3, EFNB1, EFNB2, EFR3A, EFR3B, EFTUD2, EGFL7, EGFL8, EGFR, EGLN2, EGLN3, EGR1, EGR2, EGR4, EHBP1,
EHBP1-AS1, EHBP1L1, EHD1, EHD2, EHD3, EHD4, EHHADH, EHMT1, EHMT2, EI24, EID1, EID2B, EID3, EIF1, EIF1AD, EIF1AX, EIF1AY, EIF1B, EIF2A, EIF2AK1, EIF2AK2, EIF2AK3, EIF2AK3-DT, EIF2AK4, EIF2B1,
EIF2B2, EIF2B3, EIF2B4, EIF2B5, EIF2D, EIF2S1, EIF2S2, EIF2S3, EIF3A, EIF3B, EIF3D, EIF3E, EIF3F, EIF3G, EIF3H, EIF3I, EIF3J, EIF3J-DT, EIF3K, EIF3L, EIF3M, EIF4A1, EIF4A2, EIF4A3, EIF4B,
EIF4E, EIF4E1B, EIF4E2, EIF4E3, EIF4EBP1, EIF4EBP2, EIF4EBP3, EIF4ENIF1, EIF4G1, EIF4G2, EIF4G3, EIF4H, EIF5, EIF5A, EIF5A2, EIF5B, EIF6, EIPR1, ELAC1, ELAC2, ELANE, ELAPOR1, ELAPOR2, ELAVL1, ELAVL2,
ELF1, ELF2, ELF3, ELF4, ELFN2, ELK1, ELK3, ELK4, ELL, ELL2, ELL3, ELMO1, ELMO2, ELMO3, ELMOD1, ELMOD2, ELMOD3, ELN, ELN-AS1, ELOA, ELOA-AS1, ELOB, ELOC, ELOF1, ELOVL1,
ELOVL3, ELOVL4, ELOVL5, ELOVL6, ELOVL7, ELP1, ELP2, ELP3, ELP4, ELP5, ELP6, EMB, EMBP1, EMC1, EMC1-AS1, EMC10, EMC2, EMC3, EMC4, EMC6, EMC7, EMC8, EMC9, EMD, EME1,
EME2, EMG1, EMG1-1, EMID1, EMILIN2, EML1, EML2, EML3, EML4, EML5, EML6, EMP1, EMP2, EMP3, EMSY, EMSY-DT, EMX1, EMX2OS, EN1, EN2, EN2-DT, ENAH, ENC1, ENDOD1, ENDOG,
ENDOU, ENDOV, ENGASE, ENHO, ENKD1, ENKUR, ENO1, ENO1-AS1, ENO1P1, ENO2, ENO3, ENOPH1, ENOSF1, ENOX1, ENOX2, ENPP1, ENPP2, ENPP3, ENPP4, ENPP5, ENSA, ENSG00000004866, ENSG00000063587, ENSG00000064489, ENSG00000100101,
ENSG00000105793, ENSG00000105889, ENSG00000106540, ENSG00000111671, ENSG00000111780, ENSG00000111850, ENSG00000115239, ENSG00000116957, ENSG00000119812, ENSG00000120709, ENSG00000124224, ENSG00000124593, ENSG00000130703, ENSG00000132204, ENSG00000133961, ENSG00000137843, ENSG00000139323, ENSG00000140650, ENSG00000141858, ENSG00000141979, ENSG00000144455, ENSG00000144785, ENSG00000145075, ENSG00000145391, ENSG00000145979,
ENSG00000148362, ENSG00000149557, ENSG00000151327, ENSG00000152926, ENSG00000154874, ENSG00000156273, ENSG00000158169, ENSG00000158747, ENSG00000159216, ENSG00000159239, ENSG00000159712, ENSG00000163156, ENSG00000163602, ENSG00000164053, ENSG00000164393, ENSG00000164616, ENSG00000165121, ENSG00000166272, ENSG00000166848, ENSG00000167774, ENSG00000167807, ENSG00000168852, ENSG00000169084, ENSG00000169093, ENSG00000170089,
ENSG00000170919, ENSG00000171570, ENSG00000171714, ENSG00000172014, ENSG00000172974, ENSG00000174678, ENSG00000174840, ENSG00000175170, ENSG00000176124, ENSG00000176700, ENSG00000176912, ENSG00000176933, ENSG00000176998, ENSG00000177337, ENSG00000177447, ENSG00000177738, ENSG00000177776, ENSG00000177822, ENSG00000178636, ENSG00000178882, ENSG00000179101, ENSG00000179277, ENSG00000179342, ENSG00000180071, ENSG00000180105,
ENSG00000180385, ENSG00000180867, ENSG00000181135, ENSG00000181222, ENSG00000181741, ENSG00000182057, ENSG00000183055, ENSG00000183514, ENSG00000183929, ENSG00000184220, ENSG00000184414, ENSG00000185168, ENSG00000186184, ENSG00000186301, ENSG00000186448, ENSG00000186493, ENSG00000186854, ENSG00000187534, ENSG00000188002, ENSG00000188086, ENSG00000188185, ENSG00000188223, ENSG00000188365, ENSG00000188459, ENSG00000196096,
ENSG00000196295, ENSG00000196605, ENSG00000196741, ENSG00000196826, ENSG00000196951, ENSG00000197099, ENSG00000197182, ENSG00000197536, ENSG00000197744, ENSG00000197912, ENSG00000197943, ENSG00000198106, ENSG00000198526, ENSG00000198948, ENSG00000200084, ENSG00000203321, ENSG00000203363, ENSG00000203414, ENSG00000203435, ENSG00000203441, ENSG00000203497, ENSG00000203546, ENSG00000203706, ENSG00000203709, ENSG00000203761,
ENSG00000203804, ENSG00000204053, ENSG00000204055, ENSG00000204060, ENSG00000204529, ENSG00000204662, ENSG00000204685, ENSG00000204709, ENSG00000204860, ENSG00000204894, ENSG00000205361, ENSG00000205464, ENSG00000205534, ENSG00000205622, ENSG00000205794, ENSG00000206549, ENSG00000206828, ENSG00000211643, ENSG00000212127, ENSG00000212952, ENSG00000212978, ENSG00000213018, ENSG00000213036, ENSG00000213069, ENSG00000213082,
ENSG00000213120, ENSG00000213160, ENSG00000213177, ENSG00000213362, ENSG00000213383, ENSG00000213453, ENSG00000213455, ENSG00000213601, ENSG00000213612, ENSG00000213630, ENSG00000213697, ENSG00000213770, ENSG00000213866, ENSG00000213888, ENSG00000213904, ENSG00000213946, ENSG00000213999, ENSG00000214077, ENSG00000214145, ENSG00000214210, ENSG00000214265, ENSG00000214330, ENSG00000214347, ENSG00000214369, ENSG00000214439,
ENSG00000214546, ENSG00000214559, ENSG00000214646, ENSG00000214796, ENSG00000214812, ENSG00000214815, ENSG00000214826, ENSG00000214900, ENSG00000214973, ENSG00000215006, ENSG00000215067, ENSG00000215105, ENSG00000215154, ENSG00000215158, ENSG00000215165, ENSG00000215237, ENSG00000215317, ENSG00000215380, ENSG00000215440, ENSG00000215447, ENSG00000215448, ENSG00000215464, ENSG00000215477, ENSG00000215493, ENSG00000215572,
ENSG00000215734, ENSG00000215790, ENSG00000215838, ENSG00000215840, ENSG00000215878, ENSG00000216775, ENSG00000217643, ENSG00000217801, ENSG00000217862, ENSG00000218048, ENSG00000218175, ENSG00000218586, ENSG00000218676, ENSG00000219294, ENSG00000219681, ENSG00000219682, ENSG00000219700, ENSG00000220635, ENSG00000220734, ENSG00000220804, ENSG00000221857, ENSG00000221990, ENSG00000223349, ENSG00000223398, ENSG00000223473,
ENSG00000223475, ENSG00000223478, ENSG00000223508, ENSG00000223546, ENSG00000223559, ENSG00000223612, ENSG00000223635, ENSG00000223653, ENSG00000223725, ENSG00000223734, ENSG00000223745, ENSG00000223749, ENSG00000223768, ENSG00000223791, ENSG00000223797, ENSG00000223799, ENSG00000223897, ENSG00000223935, ENSG00000224032, ENSG00000224040, ENSG00000224043, ENSG00000224086, ENSG00000224110, ENSG00000224157, ENSG00000224167,
ENSG00000224311, ENSG00000224321, ENSG00000224324, ENSG00000224334, ENSG00000224337, ENSG00000224358, ENSG00000224361, ENSG00000224418, ENSG00000224441, ENSG00000224458, ENSG00000224467, ENSG00000224476, ENSG00000224505, ENSG00000224540, ENSG00000224616, ENSG00000224620, ENSG00000224637, ENSG00000224647, ENSG00000224680, ENSG00000224713, ENSG00000224786, ENSG00000224806, ENSG00000224807, ENSG00000224897, ENSG00000224911,
ENSG00000224916, ENSG00000224987, ENSG00000224988, ENSG00000225039, ENSG00000225122, ENSG00000225138, ENSG00000225173, ENSG00000225216, ENSG00000225259, ENSG00000225264, ENSG00000225302, ENSG00000225392, ENSG00000225407, ENSG00000225422, ENSG00000225442, ENSG00000225446, ENSG00000225506, ENSG00000225511, ENSG00000225513, ENSG00000225521, ENSG00000225675, ENSG00000225727, ENSG00000225813, ENSG00000225850, ENSG00000225871,
ENSG00000225880, ENSG00000225914, ENSG00000225938, ENSG00000225969, ENSG00000225975, ENSG00000225979, ENSG00000225981, ENSG00000226036, ENSG00000226041, ENSG00000226054, ENSG00000226074, ENSG00000226085, ENSG00000226121, ENSG00000226200, ENSG00000226212, ENSG00000226239, ENSG00000226314, ENSG00000226330, ENSG00000226355, ENSG00000226356, ENSG00000226386, ENSG00000226419, ENSG00000226427, ENSG00000226435, ENSG00000226445,
ENSG00000226465, ENSG00000226507, ENSG00000226510, ENSG00000226557, ENSG00000226564, ENSG00000226659, ENSG00000226666, ENSG00000226747, ENSG00000226756, ENSG00000226803, ENSG00000226819, ENSG00000226853, ENSG00000226856, ENSG00000226864, ENSG00000226886, ENSG00000226912, ENSG00000226944, ENSG00000226964, ENSG00000226972, ENSG00000226976, ENSG00000226981, ENSG00000226986, ENSG00000227014, ENSG00000227018, ENSG00000227036,
ENSG00000227038, ENSG00000227110, ENSG00000227141, ENSG00000227175, ENSG00000227203, ENSG00000227262, ENSG00000227398, ENSG00000227438, ENSG00000227486, ENSG00000227492, ENSG00000227540, ENSG00000227543, ENSG00000227589, ENSG00000227634, ENSG00000227671, ENSG00000227702, ENSG00000227713, ENSG00000227775, ENSG00000227799, ENSG00000227946, ENSG00000227953, ENSG00000227959, ENSG00000228015, ENSG00000228043, ENSG00000228065,
ENSG00000228076, ENSG00000228144, ENSG00000228174, ENSG00000228175, ENSG00000228201, ENSG00000228242, ENSG00000228265, ENSG00000228274, ENSG00000228283, ENSG00000228288, ENSG00000228293, ENSG00000228322, ENSG00000228323, ENSG00000228327, ENSG00000228340, ENSG00000228350, ENSG00000228393, ENSG00000228420, ENSG00000228430, ENSG00000228445, ENSG00000228485, ENSG00000228506, ENSG00000228616, ENSG00000228624, ENSG00000228700,
ENSG00000228702, ENSG00000228709, ENSG00000228782, ENSG00000228791, ENSG00000228801, ENSG00000228816, ENSG00000228917, ENSG00000228998, ENSG00000229068, ENSG00000229167, ENSG00000229212, ENSG00000229273, ENSG00000229360, ENSG00000229388, ENSG00000229498, ENSG00000229511, ENSG00000229539, ENSG00000229582, ENSG00000229590, ENSG00000229666, ENSG00000229672, ENSG00000229694, ENSG00000229715, ENSG00000229749, ENSG00000229766,
ENSG00000229785, ENSG00000229836, ENSG00000229840, ENSG00000229862, ENSG00000229931, ENSG00000229947, ENSG00000230061, ENSG00000230079, ENSG00000230084, ENSG00000230091, ENSG00000230104, ENSG00000230154, ENSG00000230183, ENSG00000230185, ENSG00000230227, ENSG00000230273, ENSG00000230310, ENSG00000230337, ENSG00000230385, ENSG00000230400, ENSG00000230415, ENSG00000230530, ENSG00000230555, ENSG00000230641, ENSG00000230658,
ENSG00000230690, ENSG00000230695, ENSG00000230813, ENSG00000230832, ENSG00000230865, ENSG00000230899, ENSG00000230910, ENSG00000230955, ENSG00000230992, ENSG00000231154, ENSG00000231167, ENSG00000231170, ENSG00000231187, ENSG00000231188, ENSG00000231228, ENSG00000231294, ENSG00000231304, ENSG00000231381, ENSG00000231441, ENSG00000231513, ENSG00000231566, ENSG00000231584, ENSG00000231588, ENSG00000231655, ENSG00000231668,
ENSG00000231699, ENSG00000231770, ENSG00000231793, ENSG00000231840, ENSG00000231856, ENSG00000231881, ENSG00000231909, ENSG00000231916, ENSG00000231920, ENSG00000231991, ENSG00000232044, ENSG00000232065, ENSG00000232097, ENSG00000232098, ENSG00000232104, ENSG00000232202, ENSG00000232208, ENSG00000232230, ENSG00000232332, ENSG00000232352, ENSG00000232445, ENSG00000232480, ENSG00000232504, ENSG00000232553, ENSG00000232736,
ENSG00000232789, ENSG00000232912, ENSG00000232943, ENSG00000233008, ENSG00000233028, ENSG00000233058, ENSG00000233155, ENSG00000233170, ENSG00000233203, ENSG00000233225, ENSG00000233246, ENSG00000233255, ENSG00000233328, ENSG00000233347, ENSG00000233396, ENSG00000233437, ENSG00000233457, ENSG00000233483, ENSG00000233509, ENSG00000233529, ENSG00000233547, ENSG00000233639, ENSG00000233656, ENSG00000233723, ENSG00000233766,
ENSG00000233797, ENSG00000233806, ENSG00000233825, ENSG00000233871, ENSG00000233885, ENSG00000233902, ENSG00000233937, ENSG00000233966, ENSG00000234008, ENSG00000234026, ENSG00000234043, ENSG00000234062, ENSG00000234076, ENSG00000234233, ENSG00000234279, ENSG00000234283, ENSG00000234336, ENSG00000234350, ENSG00000234457, ENSG00000234476, ENSG00000234494, ENSG00000234509, ENSG00000234515, ENSG00000234535, ENSG00000234571,
ENSG00000234575, ENSG00000234607, ENSG00000234620, ENSG00000234629, ENSG00000234664, ENSG00000234678, ENSG00000234685, ENSG00000234688, ENSG00000234690, ENSG00000234695, ENSG00000234709, ENSG00000234713, ENSG00000234775, ENSG00000234800, ENSG00000234816, ENSG00000234928, ENSG00000235013, ENSG00000235021, ENSG00000235036, ENSG00000235042, ENSG00000235084, ENSG00000235108, ENSG00000235151, ENSG00000235159, ENSG00000235189,
ENSG00000235214, ENSG00000235285, ENSG00000235298, ENSG00000235316, ENSG00000235338, ENSG00000235354, ENSG00000235361, ENSG00000235371, ENSG00000235438, ENSG00000235501, ENSG00000235522, ENSG00000235554, ENSG00000235586, ENSG00000235636, ENSG00000235665, ENSG00000235674, ENSG00000235734, ENSG00000235738, ENSG00000235746, ENSG00000235790, ENSG00000235816, ENSG00000235910, ENSG00000235924, ENSG00000235944, ENSG00000235968,
ENSG00000235994, ENSG00000236017, ENSG00000236021, ENSG00000236107, ENSG00000236153, ENSG00000236165, ENSG00000236200, ENSG00000236255, ENSG00000236269, ENSG00000236440, ENSG00000236514, ENSG00000236519, ENSG00000236527, ENSG00000236583, ENSG00000236617, ENSG00000236643, ENSG00000236677, ENSG00000236751, ENSG00000236773, ENSG00000236894, ENSG00000236957, ENSG00000237004, ENSG00000237021, ENSG00000237054, ENSG00000237099,
ENSG00000237264, ENSG00000237276, ENSG00000237298, ENSG00000237301, ENSG00000237352, ENSG00000237398, ENSG00000237436, ENSG00000237499, ENSG00000237517, ENSG00000237580, ENSG00000237637, ENSG00000237643, ENSG00000237753, ENSG00000237786, ENSG00000237854, ENSG00000237864, ENSG00000237879, ENSG00000237945, ENSG00000237980, ENSG00000238041, ENSG00000238045, ENSG00000238058, ENSG00000238085, ENSG00000238123, ENSG00000238132,
ENSG00000238150, ENSG00000238165, ENSG00000238166, ENSG00000238279, ENSG00000238287, ENSG00000238290, ENSG00000239408, ENSG00000239443, ENSG00000239445, ENSG00000239455, ENSG00000239500, ENSG00000239523, ENSG00000239809, ENSG00000239911, ENSG00000239941, ENSG00000239944, ENSG00000239969, ENSG00000239985, ENSG00000240002, ENSG00000240006, ENSG00000240050, ENSG00000240063, ENSG00000240132, ENSG00000240338, ENSG00000240429,
ENSG00000240761, ENSG00000240790, ENSG00000240875, ENSG00000241146, ENSG00000241257, ENSG00000241439, ENSG00000241456, ENSG00000241532, ENSG00000241622, ENSG00000241810, ENSG00000241859, ENSG00000241889, ENSG00000241990, ENSG00000242073, ENSG00000242242, ENSG00000242337, ENSG00000242358, ENSG00000242759, ENSG00000242908, ENSG00000242992, ENSG00000243024, ENSG00000243225, ENSG00000243479, ENSG00000243501, ENSG00000243766,
ENSG00000243915, ENSG00000243974, ENSG00000243993, ENSG00000244036, ENSG00000244142, ENSG00000244153, ENSG00000244490, ENSG00000244513, ENSG00000244560, ENSG00000244561, ENSG00000244573, ENSG00000244627, ENSG00000244649, ENSG00000244879, ENSG00000245059, ENSG00000245281, ENSG00000245322, ENSG00000245468, ENSG00000245526, ENSG00000245552, ENSG00000245694, ENSG00000245750, ENSG00000245768, ENSG00000245904, ENSG00000245910,
ENSG00000245958, ENSG00000246250, ENSG00000246263, ENSG00000246323, ENSG00000246334, ENSG00000246560, ENSG00000246596, ENSG00000246627, ENSG00000246877, ENSG00000246889, ENSG00000246982, ENSG00000247199, ENSG00000247317, ENSG00000247324, ENSG00000247570, ENSG00000247699, ENSG00000247735, ENSG00000247872, ENSG00000248050, ENSG00000248092, ENSG00000248101, ENSG00000248118, ENSG00000248121, ENSG00000248161, ENSG00000248235,
ENSG00000248275, ENSG00000248278, ENSG00000248334, ENSG00000248503, ENSG00000248554, ENSG00000248590, ENSG00000248668, ENSG00000248717, ENSG00000248727, ENSG00000248807, ENSG00000248817, ENSG00000248895, ENSG00000248925, ENSG00000249014, ENSG00000249085, ENSG00000249129, ENSG00000249141, ENSG00000249149, ENSG00000249240, ENSG00000249249, ENSG00000249312, ENSG00000249319, ENSG00000249359, ENSG00000249360, ENSG00000249410,
ENSG00000249494, ENSG00000249540, ENSG00000249572, ENSG00000249599, ENSG00000249650, ENSG00000249669, ENSG00000249673, ENSG00000249679, ENSG00000249738, ENSG00000249740, ENSG00000249846, ENSG00000249898, ENSG00000249967, ENSG00000250030, ENSG00000250031, ENSG00000250039, ENSG00000250061, ENSG00000250105, ENSG00000250159, ENSG00000250222, ENSG00000250247, ENSG00000250299, ENSG00000250332, ENSG00000250339, ENSG00000250343,
ENSG00000250349, ENSG00000250377, ENSG00000250417, ENSG00000250432, ENSG00000250448, ENSG00000250508, ENSG00000250517, ENSG00000250519, ENSG00000250600, ENSG00000250622, ENSG00000250634, ENSG00000250644, ENSG00000250692, ENSG00000250705, ENSG00000250727, ENSG00000250762, ENSG00000250770, ENSG00000250860, ENSG00000250910, ENSG00000250938, ENSG00000251108, ENSG00000251131, ENSG00000251151, ENSG00000251161, ENSG00000251215,
ENSG00000251298, ENSG00000251396, ENSG00000251405, ENSG00000251435, ENSG00000251445, ENSG00000251461, ENSG00000251467, ENSG00000251485, ENSG00000251508, ENSG00000251521, ENSG00000251537, ENSG00000251569, ENSG00000251583, ENSG00000251604, ENSG00000252139, ENSG00000252211, ENSG00000253133, ENSG00000253172, ENSG00000253218, ENSG00000253320, ENSG00000253330, ENSG00000253346, ENSG00000253379, ENSG00000253390, ENSG00000253395
